Organism: Rattus norvegicus
Source: Rat Genome Database disease ontology annotations
Evidence codes: ISO sequence orthology

Genes annotated directly (2):
- Myl2 (myosin light chain 2): ISO from OMIM; ISO from ClinVar PMID:11102452
- Gtf3c5 (general transcription factor IIIC subunit 5): ISO from ClinVar PMID:25741868

Disease: infantile-onset myofibrillar myopathy 12 with cardiomyopathy
A myofibrillar myopathy that is characterized by tremor or clonus at birth, followed by onset of rapidly progressive generalized muscle weakness and dilated cardiomyopathy and cardiac failure and that has material basis in homozygous or compound heterozygous mutation in the MYL2 gene on chromosome 12q23.
Identifier: DOID:0051044
Synonyms: MFM12; Myofibrillar Myopathy 12
Parent terms: is a autosomal recessive disease; is a myofibrillar myopathy
